# mastitis

Organism: Drosophila melanogaster
Source: Alliance of Genome Resources disease annotations
Evidence codes: IEA electronic annotation

A breast disease characterized by painful infection of the breast tissue.

Associated genes (3):
- Tollo (tollo): marker via orthology, IEA based on Tlr4 (Rno)
- Tl (Toll): marker via orthology, IEA based on Tlr4 (Rno)
- Tehao (tehao): marker via orthology, IEA based on Tlr4 (Rno)

Identifier: DOID:10690
Synonyms: breast inflammation; inflammatory breast disease; inflammatory disease of breast
Parent terms: is a breast disease; is a Puerperal Disorders
